Immune Reconstitution Inflammatory Syndrome
Homo sapiens, Enrichr library DisGeNET

Set type: genes associated with a disease
Resource: https://www.disgenet.org

Genes (12):
- CD14 (CD14 molecule)
- TREM1 (triggering receptor expressed on myeloid cells 1)
- FCGR3A (Fc gamma receptor IIIa)
- CXCL8 (C-X-C motif chemokine ligand 8)
- FCGR3B (Fc gamma receptor IIIb)
- ACTG1 (actin gamma 1)
- BRCA1 (BRCA1 DNA repair associated)
- IL1A (interleukin 1 alpha)
- CASP1 (caspase 1)
- IL1B (interleukin 1 beta)
- IL23R (interleukin 23 receptor)
- IL10 (interleukin 10)
